Transcription factor: ZNF804B (zinc finger protein 804B)
Species: Homo sapiens
Database: ChEA3 tissue library, heart
Content: genes co-expressed with the factor in samples of this tissue

Co-expressed genes (300):
RP11-93H12.3, RPL32P35, OR5AO1P, RPS29P2, NAMPTP2, C9orf57, OR6K3, RP11-180P8.5, KB-1517D11.2, OR2A3P, MTND6P32, SOD2P1, TAS2R41, RP13-26D14.2, MICOS10P4, AC114760.1, CIAO2AP1, HMGN1P28, TNPO1P2, RP11-10E6.1, OR10J1, POM121L13P, RP11-157D18.2, ISCUP1, CBX1P3,
RP4-560B9.6, RP11-1394O16.1, LLNLF-18A12.1, AC002429.4, IL3, RPL7AP72, MTND1P19, CYCSP28, RPL36P19, AC138517.5, RP11-524L6.3, RPL12P36, OR13C1P, RP11-330C7.4, RP11-963H1.1, NEUROD6, RP11-15P13.1, SUB1P2, RP3-453I5.2, TXNP2, RP11-347C12.8, AC068831.12, COX6CP5, RP11-112L18.1, OR14K1,
RP11-248E9.1, CYCSP26, TRAJ30, RP11-132J14.3, RP11-408A13.2, AL445183.1, AC010655.1, COX6CP18, RPS20P25, SPZ1, HNRNPCP9, RP11-114N19.5, DUX4L45, RP11-313C15.2, RPLP0P7, CRIP1P2, RPL23AP62, RP11-763B22.11, FAM106DP, CTB-179I1.1, RP11-432M24.4, SNURFL, RP11-428L21.2, RSL24D1P4, USP17L16P,
RP5-926E3.1, CEACAMP2, HMGN1P16, RP11-320J16.1, RP11-483M24.2, RPS3AP9, UBE2V1P7, RP11-72I18.1, ZNF965P, ACTR3BP4, AC009310.1, AC013286.1, OR52L2P, OR4K8P, FKBP4P7, TUBB4BP5, MTCO1P51, OR2L5, RP11-728L1.1, NPAP1P4, VN1R88P, CLDN25, RPS4XP23, TRAV37, IGLV8OR8-1,
RP11-367O10.1, RP13-926M18.1, RP11-708L7.7, CTC-830E23.1, RP11-1003J3.1, RP11-338O1.3, CHCHD3P2, CTD-2367A17.1, AC104389.31, AC007326.9, RP11-334E6.4, THUMPD1P1, RP11-228G3.1, OR2T12, SLC66A2P1, RP11-46P12.1, VN2R9P, SNRPCP6, AE000660.4, RP11-505P4.5, RP11-478B11.2, HIGD1AP8, DSCR4, USP9YP26, RP11-341A11.3,
RP11-10A14.8, NUDT19P4, SRPK2P1, IZUMO3, RP11-432M8.2, RP11-432M8.5, AC011155.1, RPS3P1, TAS2R7, RP11-312J18.7, SEPTIN7P5, RP11-59E19.3, AC007253.1, RP11-108M11.3, IRX1P1, MED15P7, CST9LP1, VDAC1P12, HMGB3P11, GCNT1P2, CTD-2267D19.7, MRE11P1, CTD-2060C23.1, RP11-417B4.3, DUX4L18,
MC3R, RP11-510I6.2, YBX1P9, RP11-556I14.3, TRIM77BP, ARL2BPP3, RP11-640N20.9, RP11-432B6.1, RP11-487E1.2, RNASE8, AC139712.1, OR8G7P, OR2T11, HMGB1P36, UBFD1P1, MS4A13, RP11-895M11.2, THAP12P4, TUBB1P1, CTB-164L20.1, CTB-47B8.4, KRTAP21-4P, C1QL1P1, CTD-2358C21.2, MSANTD2P1,
RFPL4AP7, RP11-432M8.6, RP11-536C10.10, RP11-643N23.1, RP5-964H19.2, ZACNP1, CTB-186H2.2, OR5BL1P, RP1-203C2.2, CENPUP1, SLC25A47P1, RP11-5A11.1, HSD3BP3, RPL31P56, OR52J1P, HAUS1P3, OR52M2P, RAB28P1, KRTAP17-1, CST8, AC103563.6, GAGE12H, IGKV2-10, OR10Z1, OR1D2,
RARRES2P9, RP11-163O19.11, RP5-905H7.6, RPS3AP17, SPRR4, TSPY25P, ZNF734P, OR1D4, RP11-10F11.3, RBMY1F, RP11-8J9.5, RP11-321E2.2, RP11-505K1.1, AF003529.2, RPL35AP30, FRG2HP, OR51T1, ANKRD54P1, RP11-427E4.1, AC092646.2, LCE1B, RP11-415H23.4, IGHVIII-20-2, VN1R8P, ZNF101P1,
RPL31P13, CYP11B2, RP11-395G17.1, RP11-579O24.1, AC062016.2, BCRP5, RP11-312A15.1, RP11-452K20.1, SAP18P1, RP11-151H2.1, MTND4P19, RP1-302D9.5, RP11-111A24.2, LL22NC03-88E1.17, OR51A1P, RP11-5P18.11, TCHHL1, ADAM24P, TMF1P1, RPL5P2, OR51H2P, AC092638.2, NIPA2P2, PABPC1P9, OR10J4,
RP11-395I6.1, WBP2P1, RP11-554D14.5, MMP26, RP11-399F4.1, WIZP1, RP3-378P9.2, NEFMP1, RP4-614C10.5, OR51H1, RP3-510O8.3, ZNF735, MARK2P5, RP11-986E7.2, NDUFA3P3, SNX33P1, OR10U1P, CDY1, ST6GALNAC2P1, RP11-138C24.2, OR52S1P, BSPH1, RP1-6P5.2, CR769776.3, Z98941.1,
OR4D6, KRT28, RP11-738O11.9, HMGB3P19, OR5A1, RP1-276J11.3, RP11-1277H1.3, TRIM60P5Y, USP9YP20, RP11-107P7.6, RP11-240G22.1, FAM90A10, CRYGB, RP11-108B14.1, CCNYL3, RP11-368J21.4, RP11-22C8.1, OR52K1, OR2AK2, OR4G2P, ASH2LP1, DEFB125, VEZF1P1, RP11-351N4.4, RP4-777G9.1
